Organism: Mus musculus
Source: MSigDB 2026.2.Mm, GO biological process

Members (9):
Gadd45a, Ifng, Ercc6, Cdk5, Cdk5r1, Il24, Fam3c, Mir301, Ret

Set: GOBP_SERINE_PHOSPHORYLATION_OF_STAT_PROTEIN
serine phosphorylation of STAT protein
Exact source: GO:0042501
